Organism: Mus musculus
Source: RegNetwork

Targets (7):
Cdkn1c, Hey2, Id3, Olig1, Olig2, Runx1t1, Tcf12

Regulator: Id4 (inhibitor of DNA binding 4)
